# focus

Organism: Homo sapiens
Source: Harmonizome dataset GeneRIF Biological Term Annotations
Set type: biological term
Association: gene-biological term associations from literature-supported statements describing functions of genes
Measurement: association by literature curation

Genes (203):
H2AX, CTNNB1, EGFR, TSC2, MIR206, TGFB1, CXCL12, HLA-G, NLRP6, IL33, HGS, HRH2, RUNX1, AHR, MSTN, NFKB1, NEUROD1, TERC, IL2RG, AVPR1A, SOD1, CCR5, CD40, RTN4R, VDR,
TLR4, CCN2, ALG8, PRNP, HRH3, S100A1, NPR2, CHI3L1, BPIFA4P, BAX, PMS2, ADIPOQ, FN1, ARPC2, APOE, CTSG, CLDN4, FOXO1, CXCL10, BRCA1, CBX8, TNFRSF11A, MMP1, MAPT, NPY,
FOXP2, TPP2, TGFBR3, HLA-DRB4, MRTFA, CCL2, GATA6, AR, ABCC11, TLR9, TNFRSF12A, HNRNPD, CRP, NBN, CEBPD, PROS1, P2RY12, BCR, AHSG, NR0B1, TP53, DYNC1H1, HCN4, EPO, TERT,
NR3C1, TNF, KRAS, GNA13, MECOM, TNFSF12, F12, TTR, FOXM1, FBXW7, SHH, GHRL, AURKB, PIK3CA, PTPN1, HMOX1, CXCR4, ERG, ABL1, FOXL2, LTA, CCNA2, ITGA2B, ADCYAP1, ATM,
SERPINE1, ACE2, SOD2, HSD11B1, ERBB3, SNCA, LEP, EZH2, HSPB1, CDH1, SLC45A3, GNRH1, CTSB, FMR1, CYP11A1, GRB14, ADORA3, IPMK, BRCA2, EIF5A2, HIF1A, SLC15A1, EIF2AK3, CDKN1C, SLC7A9,
MDM2, MYCN, G6PC3, PIAS1, BAK1, PRODH, MIA, FOXP3, YWHAQ, ATMIN, NRG1, GRN, SOD3, FOXD1, MTOR, ACKR3, PPARG, NOS3, CDKN1B, FMO3, NR5A1, CCL5, RAD51, IAPP, TMPRSS2,
NOS2, ADORA2A, AIP, CSF2, CEACAM3, SLC3A1, VEGFA, HRH1, PRC1, GPBAR1, S100A8, MET, GNA12, TCF7, BIRC7, MYC, IGFBP6, PTK2, ADH1B, SCG5, NF1, MDC1, JAK2, MSH6, ILK,
ATG16L1, IL17A, CXCR2, WWOX, PECAM1, TRPM8, CD40LG, POLG, HRH4, ALDH2, APP, NOS1, S100A9, ITGB3, BRAF, CHD1, NLRP12, FMN1, CBX4, NOTCH1, DAG1, CCR2, CXCL8, NAMPT, MYB,
ADAMTS13, PIK3CG, CCAR2
